Organism: Mus musculus (genes given as human orthologs)
Source: Harmonizome dataset MPO Gene-Phenotype Associations
Set type: phenotype
Association: gene-phenotype associations from phenotyping studies of knockout mice
Measurement: association by various assays depending on phenotype

Genes (268):
CP, PPARGC1A, ROBO2, SIL1, GBX2, PAX6, SHH, ATOH1, ASTN1, LRP8, MID1, MANBA, LYST, GNPAT, TUBB2B, GJC2, SPARCL1, CTNNA2, TP53, FGF8, NAPA, NEUROD4, OTX1, CLN3, TBATA,
SP8, EEF1A2, CXCL12, ERBB3, ZIC1, SPTBN4, NFIB, SMPD1, FOXI1, POU1F1, CSTB, UBE3A, PDYN, SCYL1, ZNF423, AGA, NAGLU, VLDLR, DSCAM, ATXN2, EDARADD, LMX1B, DOCK3, NPAS3, NEUROD2,
KIF2A, BDNF, DAB1, MAPK8IP2, VIM, SERPINE2, CACNA1A, SEMA4C, ATXN7, OCLN, LGI1, GNAS, GPR37L1, ATM, AKT3, IREB2, MKS1, FKRP, CCND2, ATG4B, HSD17B4, MYH10, LRP2, HTT, RERE,
GLB1, MTHFR, PLP1, MECP2, PLXNA2, GAS1, PRNP, BCL2L2, EN1, COMMD3-BMI1, PURA, PHYH, CASP3, IL1RAPL1, ASS1, JAM3, STUB1, AKAP12, VAC14, B4GALT2, RB1, SOD2, EN2, FA2H, ATF2,
SUMF1, ZBTB18, CDKN2C, DISC1, SPTBN2, TRPC3, DNAH5, TDP1, KHDRBS1, SLC9A1, RORA, FZD4, CRYBB2, CHP1, SLC1A3, TNIK, AGTPBP1, STK38L, ALS2, NFIA, PPT1, ATP1B2, NDUFS4, UNC5C, INPP4A,
THRA, PLXNB2, SUZ12, MYO5A, TMEM176B, NCOA1, GRID2, CEND1, ABL1, CERS2, PI4K2A, MSX2, KL, KCNJ6, PRKAB1, FGF17, CDK5, AK7, EBF2, FKBP8, UBE4B, GM2A, ACP2, CBLN1, AFF1,
PAFAH1B1, FOXP2, FGFR1, SLC12A6, FOXC1, AIFM1, NTRK2, SGCE, ZDHHC13, HEXB, GABRB3, PEX2, ATP2B2, QKI, CANX, PAX2, ARSG, PVALB, ATP7A, CDK5R1, AP4B1, CTNNB1, AHI1, CACNA2D2, WNT1,
ZIC3, DPYSL5, CNTN1, FOXB1, NCAM1, LMX1A, DNM1, ADAMTS4, CNTNAP1, MET, DAB2IP, POMGNT1, PIKFYVE, LMNB2, CAMK4, RELN, POMK, HSPA5, CCR10, NIPBL, IL17RD, PITPNA, ABCD2, SKOR2, PAX5,
SOX11, KHDRBS2, ARSA, FRS2, KLHL1, NR1D1, CIT, CLCN2, USP14, PREX2, HYDIN, SCN8A, PFDN5, NEUROG2, TRIM2, DNER, CADPS2, PHGDH, FIGN, ANK1, TMEM67, EGFR, NEUROD1, PEX11B, ZIC4,
FMR1, ANK3, SS18L1, MAP2, TPP1, IDUA, HERC1, TOR1A, NPC2, CXCR4, PSAP, GLRB, CEP290, AARS1, RPL27A, PLCB4, L1CAM, LYNX1, ADGRG1, PDS5A, GLI2, EPM2A, GRIN2C, NPC1, GLI3,
KRT1, KIF14, ATXN1, MAP1B, RPGRIP1L, LRP6, ARCN1, THRB, EIF4H, PTCH1, UGT8, PTF1A, CERS1, ATRN, NRCAM, CLCN7, APC2, PFDN1

Set: abnormal cerebellum morphology
Link: http://www.informatics.jax.org/searches/Phat.cgi?id=MP:0000849
